microRNA set: DYNC1I1
Species: Homo sapiens
Database: miEAA, miRTarBase mature

microRNAs (1):
- hsa-miR-335-5p
